NCAPG2
Homo sapiens, miEAA, TransmiR Transcription factors precursor

microRNAs (21):
- hsa-mir-10396a
- hsa-mir-1244-1
- hsa-mir-1910
- hsa-mir-1913
- hsa-mir-3168
- hsa-mir-3648-2
- hsa-mir-4267
- hsa-mir-4485
- hsa-mir-4505
- hsa-mir-4686
- hsa-mir-4729
- hsa-mir-5093
- hsa-mir-548c
- hsa-mir-6730
- hsa-mir-6753
- hsa-mir-6775
- hsa-mir-6779
- hsa-mir-6809
- hsa-mir-6811
- hsa-mir-6813
- hsa-mir-6859-4
